Structure: median lingual swelling
Species: Mus musculus
Database: Alliance of Genome Resources curated wild-type expression
Identifier: EMAPA:17187
Parent terms: part of lingual swelling
Child terms with annotated genes: median lingual swelling epithelium (6); median lingual swelling mesenchyme (4)
Aspect: anatomical structure

Genes expressed here (1):
- Klf16 (Kruppel-like transcription factor 16): (TS20, RNA in situ) PMID:11744383

Further genes annotated to more specific terms (7):
Bmp2, Bmp4, Capn6, Fgf8, Pax9, Shh, Tnfrsf19
